Organism: Homo sapiens
Source: Harmonizome dataset GO Biological Process Annotations 2023
Set type: biological process
Association: gene-biological process associations from curated gene annotations
Measurement: association by literature curation

Genes (23):
AARS1, DARS2, EPRS1, FARS2, GARS1, GATB, GATC, HARS1, HARS2, IARS1, IARS2, LARS1, LARS2, MARS1, MARS2, NARS1, QARS1, QRSL1, RARS1, RARS2, VARS1, WARS2, YARS2

Set: tRNA aminoacylation
The chemical reactions and pathways by which the various amino acids become bonded to their corresponding tRNAs. The most common route for synthesis of aminoacyl tRNA is by the formation of an ester bond between the 3'-hydroxyl group of the most 3' adenosine of the tRNA, usually catalyzed by the cognate aminoacyl-tRNA ligase. A given aminoacyl-tRNA ligase aminoacylates all species of an isoaccepting group of tRNA molecules. (Gene Ontology, GO_0043039)
Link: http://amigo.geneontology.org/amigo/term/GO_0043039
